Pathway: melanocortin system pathway
Species: Mus musculus
Database: Rat Genome Database Pathway Ontology annotations
Description: The melanocortin dependent system is involved in a diverse number of pathways such as pigmentation, steroidogenesis, sexual function, energy homeostasis. Its implication in energy homeostasis is of particular interest as alterations of this system have been associated with obesity.
Identifier: PW:0000365
Parent terms: is a peptide and protein hormone signaling pathway; part of energy homeostasis pathway
Child terms with annotated genes: altered melanocortin system pathway (5)
Evidence codes: IDA direct assay; ISO sequence orthology; TAS traceable author statement

Genes annotated directly (20):
- Pomc (pro-opiomelanocortin-alpha): ISO from SMPDB; ISO PMID:11874690; ISO PMID:15189116
- Mc2r (melanocortin 2 receptor): ISO from SMPDB; ISO PMID:20852827
- Pcsk2 (proprotein convertase subtilisin/kexin type 2): ISO PMID:11874690
- Cpe (carboxypeptidase E): ISO PMID:11874690
- Mc1r (melanocortin 1 receptor): ISO PMID:20852827
- Mgrn1 (mahogunin, ring finger 1): TAS PMID:20654690
- Agrp (agouti related neuropeptide): ISO PMID:15189116
- Mrap (melanocortin 2 receptor accessory protein): ISO PMID:20654690
- Mc5r (melanocortin 5 receptor): IDA PMID:9512481; ISO PMID:20852827
- Mc3r (melanocortin 3 receptor): ISO PMID:20852827; ISO PMID:8415620
- Atrn (attractin): TAS PMID:20654690
- Pcsk1 (proprotein convertase subtilisin/kexin type 1): ISO PMID:11874690; ISO PMID:15189116
- Gnas (GNAS complex locus): ISO from SMPDB; ISO PMID:20852827
- Pam (peptidylglycine alpha-amidating monooxygenase): ISO PMID:11874690
- a (nonagouti): TAS PMID:15189116
- Sdc3 (syndecan 3): ISO PMID:15189116
- Mc4r (melanocortin 4 receptor): ISO PMID:15189116; ISO PMID:20852827
- Atrnl1 (attractin like 1): TAS PMID:20654690
- Mrap2 (melanocortin 2 receptor accessory protein 2): ISO PMID:20654690
- Sdc1 (syndecan 1): TAS PMID:15189116

Genes annotated directly: ISO from SMPDB (4):
Prkacb Gng12 Adcy2 Gnb1
